Compound: PD227511
Species: Homo sapiens
Database: Probes & Drugs

Targets (18):
- ALDH1A1 (aldehyde dehydrogenase 1 family member A1): biochemical pActivity 4.5
- AMPC: biochemical pActivity 4.35
- DNAB: biochemical pActivity 5.68
- FBXO3 (F-box protein 3): biochemical pActivity 5.85
- FFP: biochemical pActivity 5.5
- GLMU: biochemical pActivity 4.11
- HTT (huntingtin): biochemical pActivity 4.45
- KMT2A (lysine methyltransferase 2A): biochemical pActivity 4.55
- MAPT (microtubule associated protein tau): biochemical pActivity 5.35
- MCL1 (MCL1 apoptosis regulator, BCL2 family member): biochemical pActivity 5.51
- MEN1 (menin 1): biochemical pActivity 4.55
- NPSR1 (neuropeptide S receptor 1): biochemical pActivity 4.6
- OPRK1 (opioid receptor kappa 1): biochemical pActivity 5.21
- RAD51 (RAD51 recombinase): biochemical pActivity 5.73
- RORC (RAR related orphan receptor C): biochemical pActivity 5.32
- SKA: biochemical pActivity 4.89
- TGR: biochemical pActivity 6.5
- TLR9 (toll like receptor 9): cellular pActivity 5.14
